2-deoxy-D-glucose
Homo sapiens, DSigDB

Evidence: text mining of abstracts

Genes named with it (46):
- APRT (adenine phosphoribosyltransferase): PMID 20215500, 22426779, 21359201, 20126541, 23649927, 20860495
- ATIC (5-aminoimidazole-4-carboxamide ribonucleotide formyltransferase/IMP cyclohydrolase): PMID 21992792, 23612073, 22693207, 21600878, 20826460, 23056575
- ATP8A2 (ATPase phospholipid transporting 8A2): PMID 21474463, 22431711, 22423990, 23328129, 23860536, 20069127
- AURKB (aurora kinase B): PMID 23524344, 24453024, 21982775, 19570670, 23757167, 20622007
- BCL2 (BCL2 apoptosis regulator): PMID 21660566, 22052464, 22162752, 21986940, 21731552, 23966420
- CASP3 (caspase 3): PMID 21965367, 22419113, 23628031, 23872912, 23644112, 20215500
- CBL (Cbl proto-oncogene): PMID 21272187, 23910984, 24424487, 20346961, 23326314, 19570670
- CDT1 (chromatin licensing and DNA replication factor 1): PMID 20826460, 20460432, 19950199, 19950199, 20190417, 20190417
- CEBPZ (CCAAT enhancer binding protein zeta): PMID 21986940, 21986940, 21600878, 24453024, 21060881, 21060881
- CYCS (cytochrome c, somatic): PMID 21660566, 21949692, 20036216, 23041229, 22310286
- CYREN (cell cycle regulator of NHEJ): PMID 22573668, 24314212, 24157711, 22572813, 23349610, 23590168
- DECR1 (2,4-dienoyl-CoA reductase 1): PMID 22454460, 20035716, 20228249, 21262191, 24518718, 20363070
- DHFR (dihydrofolate reductase): PMID 22983094, 22088465, 23612073, 23523615, 22692960, 22693207
- EMCN (endomucin): PMID 19735440, 22613618, 22613618, 23590168, 24340081
- EPHB2 (EPH receptor B2): PMID 21731552, 19887597, 23987339, 23500541, 23041229, 23715867
- FUT4 (fucosyltransferase 4): PMID 23836950, 23263199, 23263199, 23019334, 24667545, 24667545
- GCG (glucagon): PMID 21184790, 22590531, 23341495, 21359201, 21255472, 21255472
- GCK (glucokinase): PMID 21956266, 24093682, 20627933, 20382127, 22892885, 22005675
- HEBP1 (heme binding protein 1): PMID 24714520, 21487704, 22946929, 24500986, 24231106
- HERC2 (HECT and RLD domain containing E3 ubiquitin protein ligase 2): PMID 22073218, 22697123, 21338919, 20354917, 24422998, 22365203
- HK1 (hexokinase 1): PMID 24091329, 21179577, 21179577, 24352250, 23700291, 22496891
- HSPA5 (heat shock protein family A (Hsp70) member 5): PMID 22096365, 23628031, 23872355, 22692960, 23318453, 21395069
- IGFBP1 (insulin like growth factor binding protein 1): PMID 22654873, 21388950, 20923959, 20237304, 20237304, 24677687
- IL6 (interleukin 6): PMID 23917068, 22523382, 22523382, 24907647, 20834144, 23604542
- INS (insulin): PMID 23354340, 21146532, 24369745, 21452197, 25100584, 21272187
- INSR (insulin receptor): PMID 21167272, 22408172, 22381357, 23225242, 24502946, 24502946
- IRS4 (insulin receptor substrate 4): PMID 22899729, 20851343, 22412912, 20193753, 23512499, 25020481
- LDHA (lactate dehydrogenase A): PMID 20331438, 25032859, 24606429, 20026743, 18846471, 20445170
- MCL1 (MCL1 apoptosis regulator, BCL2 family member): PMID 22052464, 24142999, 23966420, 21949692, 20851102, 23883584
- MTOR (mechanistic target of rapamycin kinase): PMID 23640456, 22972179, 23841933, 24422998, 22123175, 23238567
- PLAU (plasminogen activator, urokinase): PMID 23339174, 24559722, 21460850, 21911456, 21112966
- PNPLA3 (patatin like domain 3, 1-acylglycerol-3-phosphate O-acyltransferase): PMID 23910984, 21208487, 19886750, 21514306, 21493073, 21846802
- POMC (proopiomelanocortin): PMID 22833044, 24064356, 24265445, 21933869, 20097878
- PTK2B (protein tyrosine kinase 2 beta): PMID 22364283, 21749117, 20138251, 21982775, 20193753, 23512499
- PYGB (glycogen phosphorylase B): PMID 22982171, 22940176, 22484959, 21803886, 20392438, 23845516
- ROS1 (ROS proto-oncogene 1, receptor tyrosine kinase): PMID 24498385, 22946929, 24631294, 22328137, 24518718, 23416068
- SETD2 (SET domain containing 2, histone lysine methyltransferase): PMID 20705058, 23733376, 24858344, 25006572, 23873797, 23395630
- SLC2A4 (solute carrier family 2 member 4): PMID 20628794, 22835478, 22654873, 21218507, 24706759, 22736482
- SLC7A1 (solute carrier family 7 member 1): PMID 21386904, 20364116, 23205739, 20083194, 20363070, 22199211
- STK11 (serine/threonine kinase 11): PMID 22088465, 23524344, 20826460, 25061501, 23649927, 20129920
- TNF (tumor necrosis factor): PMID 23917068, 24907647, 24606429, 20026743, 21999546, 23715867
- TNFSF10 (TNF superfamily member 10): PMID 22983094, 23499682, 23628031, 23644112, 22310286
- TP53 (tumor protein p53): PMID 23524579, 20215500, 23065571, 21731552, 23966420, 23238567
- TSC1 (TSC complex subunit 1): PMID 22088465, 22972179, 22972179, 22692960, 25061501, 21282102
- UBL4A (ubiquitin like 4A): PMID 20494642, 22569070, 20228249, 21262191, 20382127, 21257343
- WDTC1 (WD and tetratricopeptide repeats 1): PMID 24121995, 22426779, 20690107, 22322891, 20519126, 24948305
